negative regulation of zinc ion transmembrane import
Bos taurus, Gene Ontology annotations

Any process that stops, prevents, or reduces the frequency, rate or extent of zinc ion import.

Identifier: GO:0071584
Parent terms: is a regulation of zinc ion transmembrane import; is a negative regulation of zinc ion transmembrane transport
Regulates: negatively regulates zinc ion import across plasma membrane
Aspect: biological process
Evidence codes: IEA electronic annotation

Genes annotated directly (1):
- SLC30A1 (solute carrier family 30 member 1): involved in, IEA
